# Endocytic vesicle lumen

Organism: Homo sapiens
Source: Enrichr library Jensen COMPARTMENTS
Set type: proteins located in a subcellular compartment
Resource: http://compartments.jensenlab.org/

Genes (16):
APOA1, APOB, CALR, HBA1, HBA2, HBB, HP, HPX, HSP90AA1, HSP90B1, HSPH1, HYOU1, LTF, SAA1, SCGB3A2, SPARC
